Disease: neurodegeneration with brain iron accumulation 3
Species: Danio rerio
Database: Alliance of Genome Resources disease annotations
Description: A neurodegeneration with brain iron accumulation that has material basis in autosomal dominant inheritance of mutation in the FTL gene on chromosome 19q13.33.
Identifier: DOID:0110737
Synonyms: adult basal ganglia disease; basal ganglia disease, adult-onset; ferritin-related neurodegeneration; hereditary ferritinopathy; NBIA3; neuroferritinopathy
Parent terms: is a autosomal dominant disease; is a neurodegeneration with brain iron accumulation
Evidence codes: IEA electronic annotation

Associated genes (2):
- zgc:172145 (zgc:172145): implicated via orthology, IEA based on FTL (Hsa)
- zgc:173594 (zgc:173594): implicated via orthology, IEA based on FTL (Hsa)
